Set: ftn-1
Species: Caenorhabditis elegans
Database: WormEnrichr library PPI Hubs BioGRID 2018
Set type: interaction partners of the named gene

Genes (10):
- apc-11 (Anaphase-promoting complex subunit 11)
- bath-40 (BTB and MATH domain-containing protein 40)
- eef-1A.1 (Elongation factor 1-alpha)
- ftn-1 (Ferritin)
- ftn-2 (Ferritin)
- gst-33 (glutathione transferase)
- mrpl-50 (Large ribosomal subunit protein mL50)
- nfya-1 (Nuclear transcription factor Y subunit nfya-1)
- rpl-19 (Large ribosomal subunit protein eL19)
- ZK856.11 (putative RNA-binding protein EIF1AD)
